# AMUVATINIB

Organism: Homo sapiens
Source: Probes & Drugs

Targets (6):
- FLT3 (fms related receptor tyrosine kinase 3): inhibitor; biochemical pActivity 5.09; drug target
- PDGFRA (platelet derived growth factor receptor alpha): modulator; biochemical pActivity 7.09; cellular pActivity 5.6
- MET (MET proto-oncogene, receptor tyrosine kinase): inhibitor
- PDGFRB (platelet derived growth factor receptor beta): inhibitor
- KIT (KIT proto-oncogene, receptor tyrosine kinase): inhibitor, modulator; biochemical pActivity 6.9; cellular pActivity 5.8
- RET (ret proto-oncogene): inhibitor
